Organism: Mus musculus
Source: miEAA, GO Annotations indirect mature

microRNAs (18):
mmu-miR-1192 mmu-miR-329-3p mmu-let-7b-5p mmu-miR-194-5p mmu-miR-301b-3p mmu-miR-7b-5p mmu-miR-466i-3p mmu-miR-495-3p mmu-miR-684 mmu-miR-742-3p mmu-miR-362-3p mmu-miR-19b-3p mmu-miR-34b-5p mmu-miR-712-5p mmu-miR-615-5p mmu-miR-3065-5p mmu-miR-181a-5p mmu-miR-340-5p

microRNA set: embryonic nail plate morphogenesis (GO:0035880)
